Organism: Homo sapiens
Source: Enrichr library TargetScan microRNA 2017
Set type: predicted targets of a microRNA
Resource: http://www.targetscan.org/

Genes (1749):
AAK1, ABCC3, ABCE1, ABHD12, ABHD2, ABHD5, ABI2, ABL2, ACADM, ACADSB, ACBD6, ACBD7, ACKR2, ACOT13, ACOX1, ACSL6, ACTBL2, ACTMAP, ACTN1, ADAM12, ADAMTS17, ADAMTS5, ADAMTSL3, ADAMTSL5, ADCY1,
ADGRE2, ADGRF1, ADGRF3, ADGRG6, ADH5, ADH7, ADIPOQ, ADIPOR2, ADPRS, AEBP2, AFF1, AGMAT, AGO1, AGPAT3, AGPS, AGTR2, AIDA, AK3, AKAP12, AKAP19, AKR1C2, AKR1C3, AKR1D1, ALDH3A2, ALDH9A1,
ALG9, ALKBH4, ALOX12, ALPK3, AMACR, AMDHD1, AMMECR1, AMOT, AMOTL1, ANAPC13, ANAPC16, ANGEL2, ANGPT2, ANGPTL2, ANGPTL5, ANK2, ANKDD1A, ANKRD26, ANKRD33B, ANKRD34A, ANKRD44, ANKRD46, ANKRD52, ANKRD6, ANKS1B,
ANO5, ANP32E, ANTXR1, ANXA3, ANXA8, ANXA8L1, AP4S1, AP5M1, APEX1, APOF, APOOL, APRG1, ARFIP2, ARFRP1, ARHGAP12, ARHGAP18, ARHGAP19, ARHGAP26, ARHGAP31, ARHGAP35, ARHGAP42, ARHGAP5, ARHGAP6, ARHGEF26, ARHGEF28,
ARHGEF38, ARHGEF7, ARID4A, ARK2C, ARL11, ARL4C, ARL5B, ARL6IP6, ARLN, ARMC1, ARPP19, ARRDC4, ARSA, ARSB, ARSD, ASAP2, ASB8, ASTN1, ATAD1, ATF7IP, ATG14, ATG16L1, ATG2B, ATMIN, ATP11B,
ATP11C, ATP1B4, ATP2B1, ATP2B3, ATPAF1, ATRNL1, ATXN1, ATXN10, ATXN3, ATXN3L, AUTS2, AWAT2, AZI2, B3GALT2, B3GAT3, B3GLCT, B3GNT5, B4GALT6, BACE1, BACH1, BAG5, BAMBI, BAP1, BAZ2A, BBS2,
BCAM, BCAN, BCAP29, BCDIN3D, BCL10, BCL2L11, BCL2L14, BCLAF3, BEND2, BEND4, BIRC5, BIRC6, BIVM, BMPR1B, BMPR2, BPIFC, BRI3BP, BRIP1, BRPF3, BRWD1, BRWD3, BTBD19, BTG1, BTNL3, BZW1,
C11orf58, C12orf75, C15orf61, C16orf54, C16orf82, C19orf12, C1GALT1, C1GALT1C1, C21orf91, C2orf66, C3orf62, C4orf33, C5AR1, C5orf52, C6orf89, C8orf44-SGK3, C9orf163, C9orf57, C9orf72, CA12, CA5B, CAAP1, CABLES1, CABLES2, CACNA1B,
CACNA1C, CACNB4, CACYBP, CADM1, CADM2, CADM3, CADPS, CALCRL, CALN1, CALR, CAMK2D, CARF, CASK, CASP10, CATSPER2, CAV2, CBFA2T3, CBL, CBLL1, CBX3, CC2D1B, CC2D2A, CCDC138, CCDC146, CCDC148,
CCDC170, CCDC186, CCDC39, CCDC80, CCDC93, CCL23, CCM2L, CCN2, CCN4, CCNC, CCND2, CCNG1, CCNI2, CCNT2, CCPG1, CCT6A, CD151, CD160, CD1C, CD24, CD274, CD276, CD2AP, CD300LG, CD302,
CD44, CD84, CD86, CDC14A, CDC27, CDC42EP3, CDC42SE2, CDH6, CDHR3, CDIN1, CDK1, CDK13, CDK16, CDK6, CDKN2B, CDS2, CDYL, CEACAM1, CELF6, CEMIP, CENATAC, CENPBD1P, CENPQ, CEP20, CEP350,
CERS6, CFAP418, CFAP44, CFAP53, CFAP91, CFLAR, CHD6, CHD7, CHFR, CHIC1, CHL1, CHML, CHMP2B, CHORDC1, CHRNA3, CHST4, CHTF8, CHUK, CIAO1, CIRSR, CISD2, CISD3, CISH, CIT, CLASP2,
CLCC1, CLDN1, CLDN12, CLDN20, CLEC12B, CLEC1A, CLEC3A, CLEC6A, CLIC4, CLINT1, CLIP4, CLVS1, CLYBL, CMAS, CMPK1, CNBP, CNOT1, CNOT6L, CNTN1, CNTNAP2, COA7, COBL, COG6, COL19A1, COMMD6,
CORIN, COX16, COX19, CPEB4, CPLANE1, CPNE8, CPPED1, CRAMP1, CRB1, CREB1, CREBL2, CREBZF, CRIM1, CRIPTO, CRP, CRPPA, CRTC1, CSMD1, CSTF2T, CTBP2, CTBS, CTIF, CTNNA1, CTNND1, CTPS1,
CTSO, CTSV, CTTNBP2NL, CTXN2, CTXN3, CUL4B, CWF19L1, CXorf38, CYB561, CYB5B, CYB5D1, CYP1A1, CYP1B1, CYP20A1, CYP2S1, CYP2U1, CYP4F8, CYSLTR2, CYTH2, CYTL1, DAB2, DBT, DCAF12, DCAF15, DCAF16,
DCDC1, DCDC2, DCK, DCLK1, DCLK3, DCTN4, DCUN1D4, DDAH1, DDHD1, DDX18, DDX51, DDX52, DDX6, DENND6A, DEUP1, DGKB, DGKE, DIP2B, DIPK2A, DISC1, DIXDC1, DLC1, DLGAP2, DLL4, DMD,
DMXL2, DNAH14, DNAJB4, DNAJC24, DNAJC3, DNAJC6, DNAL1, DNM1, DNM3, DOCK5, DOK6, DPY19L1, DPY19L3, DRAM1, DTNA, DTWD1, DUSP16, DYDC2, DYNAP, DYRK1A, DZIP1, E2F3, E2F7, EAF1, EARS2,
ECHDC1, EDA, EDA2R, EDDM3A, EDEM1, EDEM3, EDNRB, EEA1, EEF1A1, EEF2K, EEF2KMT, EFCAB13, EFCAB14, EFHC2, EFNA5, EFR3B, EHD4, EHF, EIF2B5, EIF3J, EIF4E, EIF5A, EIF5A2, EIF5AL1, ELF2,
ELMOD2, ELOC, ELP2, ELP3, EMB, EMC7, EML4, EML6, ENOX2, ENSA, ENTPD7, EOGT, EPB41L2, EPB41L4A, EPCIP, EPHA10, EPHA4, EPM2AIP1, EPPIN-WFDC6, ERBB4, ERBIN, ERCC4, ERGIC2, ERICH3, ERP27,
ERVV-1, ESRRG, ETNK1, ETS2, ETV1, EVI5, EXO1, EXOC4, EXOC5, EXOSC6, EXOSC8, EXPH5, EXTL1, EXTL2, EYA1, EYA3, EYA4, F5, F7, FAABTP, FAM120C, FAM133B, FAM161B, FAM167A, FAM168A,
FAM177A1, FAM204A, FAM20B, FAM229B, FAM76A, FAM76B, FAM86B1, FAM86C1P, FAM9A, FAM9B, FARP2, FAT1, FAT3, FBN1, FBXL13, FBXL14, FBXL17, FBXL18, FBXO28, FBXO39, FBXO45, FBXO47, FBXO7, FBXW2, FBXW8,
FCGR2A, FCGR2C, FCHO2, FCRL4, FECH, FGA, FGF14, FGF23, FGFBP2, FGFR1OP2, FIBIN, FKBP5, FKTN, FLCN, FLT1, FMN1, FMN2, FNIP2, FOXO1, FOXR2, FRAS1, FREM2, FRK, FRMD6, FRMPD4,
FSD1L, FSTL4, FUS, FUT4, FUT9, FXN, FXR1, FZD4, GAB1, GABRA1, GABRA3, GABRA4, GABRB3, GABRG1, GADD45A, GALNT13, GALNT3, GATA3, GATA6, GATC, GCC1, GCFC2, GCLM, GDF6, GDPD4,
GEMIN8, GEN1, GFPT1, GGCX, GGT5, GHR, GID8, GIT2, GJA3, GJB2, GK, GK5, GLCE, GLRX, GMNC, GMNN, GNAI1, GNG12, GNG2, GNG4, GNPDA2, GNPNAT1, GNRHR, GNS, GOLGA1,
GOLGA7B, GORAB, GOSR1, GPD1L, GPHN, GPM6A, GPR137C, GPR173, GPR180, GPR82, GPRIN3, GRIA3, GRID1, GRIK2, GRIN2A, GRIP2, GRK3, GRM5, GRPEL2, GSK3B, GSPT1, GTF2F2, GTF2H5, GTPBP10, GUCY1A1,
GUCY1B1, GUF1, GXYLT1, HASPIN, HAUS3, HBB, HDAC2, HDAC4, HDX, HECTD2, HECW1, HELZ, HEMK2, HEPHL1, HERC1, HGF, HLA-DPA1, HLCS, HMGB1, HMGCLL1, HMGCR, HNF4A, HNRNPA2B1, HNRNPA3, HOMER1,
HP1BP3, HPGD, HPS5, HS6ST3, HSBP1, HSD11B2, HSD3B7, HSP90AA1, HSPA14, HSPA5, HVCN1, HYDIN, IBA57, ICA1L, ICE2, ICMT, ICOS, IDS, IFNAR1, IFT140, IGF1R, IGF2, IGF2BP3, IGFBP5, IGFBP7,
IGSF3, IKZF2, IL13RA1, IL17RA, IL17RB, IL6ST, ILDR2, IMPG1, INF2, ING1, INO80D, INPP4A, INTS6, IPO11, IQCB1, IQCE, IRF4, IRGQ, ISG20, ISX, ISY1-RAB43, ITCH, ITGA2, ITPR2, ITPRID2,
ITPRIPL2, IVNS1ABP, JADE1, JCAD, JDP2, JPH4, KALRN, KANK1, KANK4, KBTBD11, KBTBD3, KCNH8, KCNIP4, KCNJ10, KCNJ2, KCNN3, KCNQ5, KCTD10, KCTD16, KDM1B, KDM3A, KDM4B, KDM4C, KDM4D, KDM7A,
KIAA0232, KIAA0319, KIAA0408, KIAA0825, KIAA1143, KIF1B, KIF2A, KIF3A, KITLG, KLF12, KLF4, KLHL12, KLHL14, KLHL20, KLHL24, KLHL29, KLHL31, KLHL5, KLHL7, KLLN, KMT5B, KPNA1, KPNA3, KRAS, KRI1,
KRIT1, KRT31, KRTAP24-1, LAMA4, LAMB1, LAMP2, LARP4, LAX1, LBR, LCOR, LCORL, LDB2, LDHB, LEPROTL1, LGMN, LGSN, LHFPL3, LHX1, LHX9, LIF, LIG4, LILRB1, LILRB2, LILRB5, LIMA1,
LIN7C, LINC02693, LIX1, LMAN1, LMO4, LONRF3, LORICRIN, LPAR5, LPCAT2, LPP, LRCH1, LRP2BP, LRP8, LRPAP1, LRRC47, LRRC8B, LRRFIP2, LRRN1, LRRTM4, LSAMP, LSM1, LSM4, LTBP2, LUC7L2, LY6S-AS1,
LY75-CD302, LYPLA1, LYSMD2, LZTS3, MACC1, MAGT1, MALL, MAML1, MAOA, MAP3K1, MAP3K5, MAP4K5, MAP9, MAPK1, MAPK1IP1L, MAPRE1, MAPRE2, MARCHF4, MARCKS, MARVELD3, MATCAP2, MAVS, MB, MBD1, MBD2,
MBLAC2, MBNL2, MBOAT1, MBOAT7, MCFD2, MCL1, MCTP2, MDGA2, MDM4, MDN1, MED13L, MED20, MED31, MED4, MED9, MEF2A, MEGF9, MEOX1, MFAP3, MGP, MIB1, MIF4GD, MILR1, MIR646HG, MITF,
MLF1, MLH3, MMAA, MMACHC, MME, MMP16, MMP19, MNT, MOB3A, MOG, MON1B, MPZL2, MR1, MRAS, MRE11, MREG, MRFAP1, MRO, MRPL22, MRPL30, MRPS25, MRTFB, MS4A3, MSTN, MSTO1,
MTCH1, MTCL3, MTERF1, MTF1, MTM1, MTMR3, MTMR9, MTR, MTREX, MTX3, MUC21, MUC7, MUCL1, MYBL1, MYCL, MYH8, MYNN, MYO10, MYO16, MYO1B, MYO1E, MYO1H, MYO5B, MYORG, MYOT,
MYPN, NAA38, NAAA, NAALAD2, NALCN, NALF1, NAP1L2, NAPB, NCAPH, NCBP1, NCF2, NCR1, NCS1, NCSTN, NDC1, NDFIP2, NDRG3, NDUFS4, NEDD1, NEDD4, NEDD4L, NEGR1, NEK2, NELL2, NETO1,
NETO2, NEXMIF, NFAM1, NFASC, NFIA, NFIB, NFKBIZ, NFX1, NHLRC2, NHS, NKD1, NKTR, NKX2-4, NLGN4X, NME4, NME5, NMI, NMNAT1, NMNAT2, NMT2, NOL9, NOTCH2NLA, NOX4, NOXRED1, NPAS2,
NPVF, NR3C1, NR4A3, NRARP, NRCAM, NRIP1, NRIP3, NRXN3, NSD2, NT5C2, NUDT10, NUDT21, NUFIP2, NUP43, NUP50, NUS1, NXN, NXT2, ODF2L, ODR4, OGFOD1, OLA1, ONECUT2, OPA1, OPRK1,
OR2F1, ORC1, OSGIN2, OST4, OTUD6B, OTX1, OVOL1, OXNAD1, OXTR, P2RX7, P3H2, PACRGL, PADI1, PAFAH1B2, PAG1, PAICS, PAK6-AS1, PALLD, PAMR1, PAN2, PANK1, PAPPA, PAPPA2, PARD3B, PARD6B,
PARK7, PARVA, PATE3, PATJ, PATL1, PAX6, PBX1, PCARE, PCDH15, PCDH19, PCGF5, PCLO, PCYOX1, PDCD1LG2, PDE11A, PDE12, PDE4D, PDE7B, PDGFC, PDGFD, PDHA1, PDIA3, PDIK1L, PDK1, PDP2,
PDS5A, PDZD11, PDZD7, PDZK1, PEA15, PEG3, PEX3, PFKM, PGM2L1, PGR, PHACTR4, PHAX, PHF12, PHF14, PHF20L1, PHF6, PHIP, PHYHIPL, PI15, PICALM, PIGA, PIK3CG, PIKFYVE, PIP4K2C, PIPOX,
PITPNA, PITPNB, PKHD1, PKN2, PKP2, PLCB1, PLEKHA5, PLEKHA8, PLEKHF2, PLEKHG1, PLEKHG4B, PLEKHG7, PLGLB1, PLGLB2, PLS1, PLXDC1, PLXNC1, PLXND1, PML, PMP2, PODN, POLH, POP4, PPCS, PPHLN1,
PPIE, PPIL6, PPIP5K1, PPIP5K2, PPM1B, PPM1D, PPM1H, PPM1N, PPP1CB, PPP1R9A, PRDM1, PREX2, PRH2, PRIM2, PRIMA1, PRKAA1, PRKACB, PRKAR1A, PRKCB, PRKG1, PRKN, PRLHR, PROK1, PRP4K, PRR14L,
PRR15, PRRG4, PRRX1, PRSS12, PSEN1, PSMB2, PSPH, PSTPIP2, PTAFR, PTAR1, PTCH2, PTCHD4, PTEN, PTGER3, PTGFR, PTH, PTK2, PTPN11, PTPN3, PTPN7, PTPRC, PTPRD, PTPRF, PTPRO, PTPRZ1,
PURB, PXMP4, PYGB, PYROXD1, QDPR, QRSL1, QSER1, R3HCC1L, RAB11FIP2, RAB11FIP4, RAB12, RAB27B, RAB31, RAB39B, RAB3A, RAB3B, RAB3IP, RAB43, RAB6B, RAB8B, RAB9B, RAC1, RAG1, RALB, RALGPS1,
RALGPS2, RANBP10, RANBP2, RANBP3, RANBP6, RANBP9, RAP1B, RAP1GDS1, RAP2A, RAPGEF5, RAPGEFL1, RARB, RASGEF1A, RASGRP3, RASL11B, RAVER2, RBAK, RBBP4, RBIS, RBM11, RBM12, RBM33, RBM8A, RBMS2, RBMS3,
RBMX, RBMXL1, RC3H1, RCBTB1, RD3, RDH5, RECK, REPS2, RERE, REST, RETREG1, REV1, RFC1, RFC3, RFX7, RGS17, RGS5, RHBDD1, RHOA, RHOBTB3, RHOF, RHOH, RHOU, RIC3, RIMKLA,
RINL, RIOK2, RMI2, RMND5A, RMP64, RNASE1, RNF125, RNF138, RNF14, RNF169, RNF170, RNF19A, RNF20, RNF213, RNF216, RNF220, RNF38, RNF40, RNF41, ROMO1, RPA4, RPE, RPL36A, RPP30, RPS20,
RPS6KA3, RPS6KA6, RRAGD, RRAS2, RREB1, RSPO1, RTF1, RTKN2, RTL8A, RTL9, RUFY4, RUNDC1, RUNX2, SAA2, SALL1, SAMD12, SAMD4A, SAMD8, SAR1B, SASH1, SASS6, SATB1, SATL1, SBF2, SBSPON,
SC5D, SCAI, SCARB2, SCD5, SCGB2A2, SCML1, SCN2B, SCN3A, SCN4B, SCNM1, SCP2, SCUBE3, SDC3, SEC13, SEC14L3, SEC24A, SEC62, SEC63, SEL1L, SELE, SELENOI, SELENOS, SEMA7A, SENP1, SENP7,
SEPSECS, SEPTIN11, SEPTIN3, SEPTIN6, SERF2, SERINC3, SERINC5, SERP1, SERPINA1, SERPINB13, SERPINB5, SERPINB8, SERPINE1, SETX, SF3B3, SF3B6, SFRP1, SFT2D1, SFTPB, SGCG, SGK3, SGPP1, SGTB, SH3BGRL, SH3BP2,
SH3GLB1, SH3PXD2B, SH3TC2, SHANK3, SHISA9, SHOC2, SHOX, SHROOM2, SHROOM3, SHROOM4, SIAE, SIK3, SIKE1, SIRAL1, SIRT5, SIX4, SKI, SLAIN2, SLC10A7, SLC11A2, SLC12A7, SLC15A2, SLC16A1, SLC16A14, SLC16A6,
SLC16A7, SLC1A4, SLC20A1, SLC23A1, SLC23A3, SLC24A2, SLC25A26, SLC25A27, SLC25A30, SLC25A4, SLC25A53, SLC26A7, SLC2A1, SLC2A12, SLC30A8, SLC35D3, SLC35D4, SLC38A2, SLC39A6, SLC4A4, SLC4A8, SLC52A3, SLC5A12, SLC5A3, SLC5A8,
SLC66A3, SLC6A20, SLC8A1, SLC8A2, SLC9A2, SLC9A6, SLCO1A2, SLITRK4, SMAD2, SMAD7, SMARCE1, SMC6, SMIM8, SMPD4, SMU1, SMURF1, SMURF2, SNAI3, SNAP29, SNCA, SNRNP48, SNTB1, SNTB2, SNX18, SNX24,
SOCS4, SOCS5, SOST, SOX6, SP1, SP100, SP3, SP4, SP6, SPAST, SPATA18, SPATA31D3, SPATA31D4, SPATA6L, SPCS3, SPDYA, SPECC1L, SPEF2, SPICE1, SPINK13, SPIRE1, SPRTN, SPRYD4, SPTBN1, SPTLC1,
SPTY2D1, SPZ1, SQLE, SREK1IP1, SRRD, SRSF1, SRSF10, SRSF12, SRSF6, SRSF9, SSTR1, ST8SIA3, STAM, STAMBP, STARD7, STIMATE, STK10, STK17A, STK32A, STK32B, STMN1, STMN2, STRIP2, STRN, STX11,
STX16, STX17, STX3, STXBP5L, STYX, SUB1, SUGP2, SULF1, SUN1, SUSD3, SUZ12, SYCP1, SYNDIG1L, SYNJ2BP-COX16, SYNM, SYT11, SYTL5, SZT2, TACR1, TAFA1, TAL1, TANC1, TARDBP, TARS2, TASOR,
TASOR2, TBC1D10A, TBC1D14, TBC1D2B, TBX19, TBX21, TC2N, TCAIM, TCEAL3, TCEAL4, TCEAL5, TCEAL6, TCEANC2, TCERG1, TCF12, TCF4, TENT5B, TENT5D, TEX9, TFDP2, TFEC, TFPI, TGFBR2, THAP3, THAP5,
THSD7A, THUMPD1, THUMPD3, TIAL1, TIGAR, TIMM10B, TIMP3, TINF2, TKFC, TKTL2, TLCD3A, TLDC2, TLL1, TLR2, TLR6, TM2D3, TM9SF3, TMC7, TMCC3, TMED2, TMED7, TMEM106B, TMEM116, TMEM127, TMEM132D,
TMEM135, TMEM14A, TMEM154, TMEM163, TMEM182, TMEM183A, TMEM183BP, TMEM184C, TMEM186, TMEM200B, TMEM215, TMEM220, TMEM243, TMEM245, TMEM41B, TMEM43, TMEM50B, TMEM87A, TMEM97, TMEM98, TMF1, TMPRSS11D, TMPRSS11E, TMTC4, TNFRSF10D,
TNFRSF9, TNFSF15, TNFSF8, TNIK, TNPO1, TNR, TNRC6B, TOMM20, TOP2B, TOR1AIP2, TOX4, TPD52L1, TPM3, TRA2B, TRAF6, TRAM2, TRAPPC10, TREML4, TRHDE, TRIL, TRIM10, TRIM13, TRIM23, TRIM33, TRIM46,
TRIM50, TRIM62, TRIM9, TRMT5, TRPM8, TRPV1, TSC1, TSPAN2, TSPAN3, TSPAN6, TSPYL6, TTC14, TTC33, TTF1, TTLL2, TTPA, TTPAL, TUBB1, TWSG1, TXNDC16, TYW1, TYW1B, TYW5, U2SURP, UBA5,
UBASH3B, UBE2K, UBE2Q1, UBE2W, UBE4A, UBE4B, UBL3, UBR2, UBXN2B, UCHL5, UCK1, UCK2, UCP3, UGT2B4, UHMK1, UHRF2, ULK2, UMPS, UNC5D, UNC80, UNKL, UQCC1, URB2, USP13, USP24,
USP25, USP28, USP30, USP31, USP32, USP37, USP53, USP54, USP6, USP8, USP9X, UTP25, UTS2, UVSSA, VAT1L, VCL, VCPKMT, VEPH1, VEZF1, VEZT, VGLL2, VGLL3, VMA22, VPS26A, VPS33B,
VPS37A, VPS37D, VSIG10, VSIR, VSTM4, VTCN1, VTI1A, VWA5A, WASF2, WASL, WBP2NL, WDCP, WDR26, WDR43, WIPF2, XBP1, XDH, XIAP, XPO5, XPR1, XRN2, YAF2, YBX3, YIPF5, YPEL1,
YPEL2, YTHDF3, YWHAZ, ZBED10P, ZBTB21, ZBTB33, ZBTB41, ZBTB49, ZC3H14, ZC3H6, ZC3HAV1, ZCCHC24, ZCCHC7, ZDHHC15, ZDHHC20, ZDHHC21, ZDHHC22, ZDHHC3, ZEB1, ZEB2, ZKSCAN1, ZKSCAN2, ZMAT3, ZMYM5, ZMYM6,
ZMYND11, ZMYND12, ZNF100, ZNF107, ZNF136, ZNF140, ZNF148, ZNF154, ZNF197, ZNF208, ZNF230, ZNF239, ZNF254, ZNF257, ZNF280D, ZNF320, ZNF326, ZNF33A, ZNF33B, ZNF367, ZNF417, ZNF425, ZNF43, ZNF431, ZNF441,
ZNF445, ZNF449, ZNF470, ZNF480, ZNF483, ZNF492, ZNF493, ZNF507, ZNF519, ZNF554, ZNF585A, ZNF585B, ZNF587, ZNF592, ZNF607, ZNF609, ZNF615, ZNF626, ZNF627, ZNF641, ZNF675, ZNF678, ZNF681, ZNF684, ZNF697,
ZNF704, ZNF708, ZNF709, ZNF710, ZNF711, ZNF714, ZNF716, ZNF737, ZNF749, ZNF75D, ZNF763, ZNF770, ZNF772, ZNF80, ZNF81, ZNF829, ZNF83, ZNF84, ZNF85, ZNF90, ZNF92, ZSWIM7, ZYG11A, ZYG11B

Set: hsa-miR-4703-3p
